Compound: WX-UK1
Species: Homo sapiens
Database: Probes & Drugs

Targets (8):
- F10 (coagulation factor X): biochemical pActivity 5.77
- F2 (coagulation factor II, thrombin): biochemical pActivity 6.31
- PLAT (plasminogen activator, tissue type): biochemical pActivity 5.31
- PLAU (plasminogen activator, urokinase): biochemical pActivity 6.02
- PLG (plasminogen): biochemical pActivity 5.92
- PRSS1 (serine protease 1): biochemical pActivity 7.43
- PRSS2 (serine protease 2): biochemical pActivity 6.92
- ST14 (ST14 transmembrane serine protease matriptase): biochemical pActivity 6.49
